Organism: Macaca mulatta
Source: Gene Ontology annotations
Aspect: molecular function
Evidence codes: IBA biological aspect of ancestor; IEA electronic annotation

Genes annotated directly (1):
- PC: enables, IEA; IBA

GO term: pyruvate carboxylase activity
Catalysis of the reaction: ATP + bicarbonate + pyruvate = ADP + 2 H+ + oxaloacetate + phosphate.
Identifier: GO:0004736
Parent terms: is a ligase activity, forming carbon-carbon bonds
